Gene list: SMYD3-IT1
Species: Homo sapiens
Database: Enrichr library lncHUB lncRNA Co-Expression
Set type: genes whose expression correlates most with the named gene across public RNA-seq samples
Resource: https://amp.pharm.mssm.edu/lnchub/

Genes (100):
ADAM20, ZNF81, GPR52, ZNF451, TAS2R50, SPDYE2B, GCNT7, SPDYE6, GPATCH2L, C6orf163, RC3H1, ZNF852, SPDYE5, TAS2R13, ZNF460, TSSK4, LRRC37A, INO80D, HMBOX1, NPIPB8, TAS2R43, VPS13B, TET2, ATXN3, FAM186B,
SREK1, BDP1, SPDYE2, EBLN2, NPIPB9, MPHOSPH9, C11orf65, ZNF808, TAS2R31, ARL17A, PHC3, MDM4, TAS2R46, TAS2R4, RPAP2, ZNF207, SHPRH, SPDYE8, SPDYE1, UBN2, AGO3, ATAD2B, ANKAR, MYSM1, TNRC6B,
VPS13C, BRWD1, ANKRD36, ZBTB37, TAS2R20, HELZ, KMT2C, ZBED6, TYW5, ZNF141, ANKRD44, TAS2R3, LRRC37A2, BTBD18, TAS2R30, ATAD5, TMPPE, CNTRL, USP34, ANKRD36B, HELB, KANSL1, ARID1B, PIKFYVE, ITGA4,
POU5F2, NUTM2G, SPDYE9, LCOR, TAS2R19, MGA, KMT2A, N4BP2L2, SMG1, BAZ2B, ANKRD61, ARL17B, SPDYE16, CCDC200, ZNF782, OGT, SPDYE21, NKTR, PROX2, CD160, ZMYM6, PHIP, BIRC6, OCLM, NPIPB5
